Gene set: Ectopic Rhythm
Species: Homo sapiens
Database: Harmonizome dataset DisGeNET Gene-Phenotype Associations
Link: https://www.disgenet.org/browser/0/1/0/C1399226
Set type: phenotype
Association: gene-phenotype associations curated from genetic association studies
Measurement: genetic association by data aggregation from genome-wide association and other genetic association studies

Genes (13):
- KCNJ8 (potassium inwardly rectifying channel subfamily J member 8)
- CACNA2D1 (calcium voltage-gated channel auxiliary subunit alpha2delta 1)
- CACNB2 (calcium voltage-gated channel auxiliary subunit beta 2)
- PKP2 (plakophilin 2)
- SCN10A (sodium voltage-gated channel alpha subunit 10)
- SCN5A (sodium voltage-gated channel alpha subunit 5)
- HCN4 (hyperpolarization activated cyclic nucleotide gated potassium channel 4)
- SCN3B (sodium voltage-gated channel beta subunit 3)
- SCN1B (sodium voltage-gated channel beta subunit 1)
- KCND3 (potassium voltage-gated channel subfamily D member 3)
- HCN2 (hyperpolarization activated cyclic nucleotide gated potassium and sodium channel 2)
- SCN2B (sodium voltage-gated channel beta subunit 2)
- GPD1L (glycerol-3-phosphate dehydrogenase 1 like)
